Organism: Homo sapiens
Source: ChEA3 tissue library, all tissues
Content: genes co-expressed with the factor in samples of this tissue

Co-expressed genes (300):
PIP4K2B GPATCH8 TCAF2P1 ASTN1 RP5-1041C10.3 RP11-19G24.2 PPP1R15B FCF1P6 ODR4 CTD-2027I19.2 RP3-461F17.1 RPL35AP3 KAT6A TRAPPC10 CNOT1 RNF112 LRRC8B MON2 TUBB8P2 UBR4 YLPM1 SCAF8 SRRM2 WASH5P ZNF554
TRAV10 ANKRD17 ZFP69B WDR26 EP300 HSPD1P11 RBM33 LMTK2 UBR5 TCF20 CHDH SF3B2 SIN3A RGPD6 SRCAP WNK1 HECTD4 USP24 CCDC171 MT1XP1 RLF HERC1 KDM3A SH3BP5 HUWE1
POM121 RP11-124L9.2 SNRNP200 ARID1A TRIP12 NR2C2 ZNF592 USP34 DDX17 POU6F1 OGT PRPF8 BIRC6 NIPBL NUP98 POM121C SMG1 CEP85L AFF4 UNK AHCTF1 MED13 BAZ2A RNF169 SF1
TOP3B CLASP2 MED13L CDC42P5 PHF12 POLR1A ATXN7 TUT7 GPBP1L1 CHD2 ZKSCAN8 MIA3 SUPT16H DCAF8 TASOR2 RPS6KA3 AC108039.3 PJA1 NUP153 ZNF460 KMT2A RERE LATS1 RC3H2 RPL23AP19
DOCK9 BRAF KMT2D PI4KA ELK4 RPRD2 MYSM1 NFAT5 RP11-731D1.1 NRIP2 PANK3 POLR2A LINGO4 UHRF2 CCDC6 KMT2C NUFIP2 TRRAP GSDMD PATL1 RBL2 EP400 JMY CCNT1 TOP2B
RUFY2 CREBBP SP1 ZNF540 GBF1 GOLGB1 UBXN7 STRN VPS33B SMG7 AFF1 RALGAPB AGO2 MARF1 HSFX1 KDM3B ALMS1 ZFP91 SF3A1 FAM168B HCFC1 VKORC1L1 CAPRIN1 RLIM RPL23AP45
SETD1B KDM2A IL33 HIPK1 MLLT6 CCNI POGZ SFPQ HNRNPUL1 DENND11 MCTP2 LCOR TENT4A CEP85 MIB1 SLC9A6 SHOC2 MACF1 SETD2 SMAD4 DIAPH1 NUMA1 ACIN1 ZNF211 HDAC4
CEP350 CDKN1B FAM193A FIP1L1 CYCSP45 WAC ITGB2 SYNGAP1 UBE2G2 RBSN DOK6 MADD PIKFYVE RP5-882O7.1 ATXN2L FNBP4 SPEN EXOC6B ALKBH5 HP1BP3 CCDC88C ATXN1L ATP11B JOSD1 RPL15P18
ZNF664 PDS5A ZDBF2 TET3 NIN SCN3B ZBTB21 VPS13B RP11-641A6.5 KIAA0232 VPS13D ZNF354C HNRNPU RFX7 MALT1 MED14 PTPN4 RNMT PUM1 RP11-488L18.4 ZNF609 PRRC2B MEF2D NSD2 ARHGAP35
CDK12 LENG8 BCOR TPR CEP120 KDM5D NKTR SMARCA2 SMCR8 ACKR3 FAM8A1 MTOR PER1 SOS2 MAN2A2 OGA HAPSTR1 RP11-14I17.1 CPSF7 ZFYVE9 ICE1 YTHDC1 FBXW4 MRTFB GGT3P
CERS6 OSBP IPO7 INPP4A PRRC2A PPP4R3B TNKS2 RP11-611O2.2 SLC25A36 RIC1 DDI2 CECR7 POLR1F EIF4B DIDO1 SLC32A1 SUPT6H LRP6 EIF3A PPTC7 TOPBP1 AKAP11 NCOA6 XPO1 BLTP1
ATM YJEFN3 MDC1 MTMR3 UBQLN1 ZNF507 IP6K1 SEC16A ITK GTF2I CAMSAP1 SKI TAB2 KLHL12 G3BP2 AP2B1 ASXL1 BRD2 KDM1B VPS13C CLASP1 PRDM2 RNF111 BTBD1 PPRC1

Transcription factor: FOXJ3 (forkhead box J3)
